Transcription factor: HOXD4 (homeobox D4)
Species: Homo sapiens
Database: ChEA3 tissue library, all tissues
Content: genes co-expressed with the factor in samples of this tissue

Co-expressed genes (300):
AC009336.19, HOXD9, HOXD10, HOXD3, MEOX2, DKK2, HOXD11, SIX1, FZD1, HOXD8, PNMA5, HOXC4, TBX2, HOXD1, SCN4B, ADAMTSL1, HOXB5, SOSTDC1, HOXB3, HOXB8, TMTC2, HOXB9, HOXD13, RP6-24A23.6, CDC50B,
HOXB6, MIMS1, HOXC10, POU4F2, MEOX1, PCDHGB1, EMILIN3, TWIST1, CAVIN3, OSR1, PKDCC, COL5A2, ATP5PBP5, WIF1, RCAN1, NR2F2, POGLUT3, EDNRA, TMEM171, EPHA5, TSPAN9, CRTAP, SLC5A7, MARCHF11, ANXA1,
ADGRA2, FOXC1, COL13A1, MAGEA4, RHOC, VIM, DDR2, CST4, NFATC4, CSNK1E, SH3PXD2A, CST2, AMOTL1, FKBP1A, TGFB2, PRPH, FKBP10, SENP3, CDK16, KIF26A, FBXO10, NR2F1, HSPA12A, UBA1, PIP5K1A,
RP11-381E24.4, PCOLCE, KDM5C, TIMP3, SAMD11, HOXA5, HOXC6, HMX1, LMNB2, SYDE1, ADGRA3, SCARF2, PTMS, LAMB2, ROPN1, CST1, COL16A1, PLP2, EIF5A2, KRT18P62, ANP32E, SIKE1, RP5-892G5.2, HOXC12, ZNF703,
HOXA4, LMNA, TNPO2, PRKD3, HOXA11, KIRREL1, KHSRP, PDLIM4, ADAM3B, DVL3, SRPX, PAPOLB, LAMB1, RAC3, KANK4, SHC1, PRC1, SPANXB1, ATN1, SIX4, LGALS3BP, KDELR1, SLC18A3, CHD3, ADRA2C,
ZNF503, RARG, NID1, MPRIP, CKAP2, TANC1, IRS4, SF3A2, TRIO, CCND1, RP11-1281K21.1, HMG20B, PPP5C, TIMP2, GANAB, SELENON, MARVELD1, SLC39A13, MYO1C, ANKRD52, TNFRSF19, APCDD1L, AL589743.1, PDLIM7, TBX1,
XAGE1A, DCHS1, LTBP4, UBE2M, ITIH6, CTD-2195M15.1, RP11-241F15.7, SNX18P1Y, PTTG1IP, FGFRL1, HOXC11, NCLN, NRP2, PRRC2A, FBXL19, SPRY4, NT5E, IQGAP3, TAOK2, CYTH3, RP11-284B18.3, ILF3, PPFIBP1, FKBP9, SNAI2,
SKI, FBXO17, HNRNPUL1, NAA10, TEAD3, XAGE1B, RGS5, ECEL1, ANLN, MAZ, CHCHD10, EVC, SLC20A1, PRRC2B, CCHCR1, CDKN2A, ERF, ZNF768, EEF2, SPRY2, CAVIN1, HAND2, APH1A, ENPP6, ANKRD26P1,
INPPL1, LAMA4, RP11-287J9.1, NT5DC2, SIN3B, HDLBP, MEA1, LGALS1, LAMC1, FRMD6, COL5A1, PRSS23, STRN4, SLIT3, MLLT1, GNG12, MBD3, ABL1, PXDN, EPB41L2, SLC4A2, GAPDH, SZRD1, PARVA, FLOT1,
CTNNA1, FAM168B, CHERP, RAB5C, PTK7, C5orf58, MYEOV, TYR, FUS, MTA1, CAV1, FOSL1, CTTN, SMTN, COLGALT1, COL14A1, CARM1, TRIP6, S100A3, SRRM2, COL3A1, ANXA5, FAM50A, EMP1, TRMU,
USP5, HOXB7, RNF40, CACNA1G, HMGA1, MXD4, LRRC59, SACS, EBF2, HMGXB3, CDC42BPB, MAST2, HOXC5, KANK2, MRC2, DBN1, RNF144A, EPS8, U2AF2, GPAT2, CTAG2, PHLDA2, CDC37, SLC39A7, RAB34,
GPS1, MTCH1, ZMYND19, NDST1, ARHGEF11, E2F1, CLIC4, WIZ, MXRA8, RNH1, SPANXC, CD151, ASXL1, FSTL1, TEAD1, CDH24, BARX1, SLC29A1, SERPINH1, PDLIM1P4, TUBG1, CYGB, S100A16, SEC61A1, NLGN2
